TG(20:1(11Z)/22:0/20:5(5Z,8Z,11Z,14Z,17Z))
Homo sapiens, Harmonizome dataset HMDB Metabolites of Enzymes

Link: http://www.hmdb.ca/metabolites/HMDB50410
Set type: metabolite
Association: protein-metabolite associations by manual literature curation
Measurement: association by literature curation

Genes (34):
APOA1, APOA4, APOA5, APOB, APOC3, APOE, CD36, CEL, CES1, CETP, CPT1A, CPT1B, CPT2, DGAT1, DGAT2, LIPA, LIPC, LIPE, LIPF, LIPG, LPL, MGLL, MOGAT1, MOGAT2, MOGAT3,
MTTP, P4HB, PLB1, PNLIP, PNLIPRP1, PNLIPRP2, PNPLA3, PNPLA4, SLC27A1
